increased Q wave amplitude
Mus musculus, Mouse Genome Informatics, Mammalian Phenotype annotations of single-gene genotypes

increase in the size (height or maximum displacement) of the downward deflection in the ECG occurring after the PR interval that represents depolarization of the interventricular septum

Identifier: MP:0010631
Parent terms: is a abnormal Q wave

Genes whose perturbation gives this phenotype (1):
- Dsg2 (desmoglein 2): Dsg2<tm1d(EUCOMM)Wtsi>/Dsg2<tm1d(EUCOMM)Wtsi> PMID:27170944
